# hereditary nonpolyposis colorectal cancer type 5

Organism: Drosophila melanogaster
Source: Alliance of Genome Resources disease annotations
Evidence codes: IEA electronic annotation

A Lynch syndrome that has material basis in heterozygous mutation in the MSH6 gene on chromosome 2p16.

Associated genes (1):
- Msh6 (Msh6): implicated via orthology, IEA based on MSH6 (Hsa), Msh6 (Rno)

Identifier: DOID:0070272
Synonyms: hereditary nonpolyposis colon cancer type 5; HNPCC5; Lynch syndrome 5
Parent terms: is a Lynch syndrome
